# Subacute sclerosing panencephalitis

Organism: Homo sapiens
Source: Enrichr library Rare Diseases AutoRIF ARCHS4 Predictions
Set type: genes associated with a disease
Resource: https://amp.pharm.mssm.edu/geneshot/

Genes (200):
SLC2A6, DRAM1, CTSS, NFKB1, ADORA2A, PARP12, C3AR1, OASL, CAPG, TRAF1, IFNGR2, PRKCD, LILRB2, CASP5, FERMT3, PIK3AP1, C1QC, CTSD, SOCS1, PLEKHO2, FCER1G, GRAMD1A, FOLR2, EFHD2, SBNO2,
SOCS3, GRN, ITGAX, LAMP1, ACP5, ADGRE2, AOAH, GM2A, CD40, IFIT3, CD68, CEBPB, ZC3H12A, TLR8, SQOR, MGAT1, NPC2, MOB3C, PSAP, TNIP1, TRIM25, MMP9, HCLS1, SLCO2B1, CMPK2,
THEMIS2, LAPTM5, CCL3, LITAF, LY96, LILRA6, LILRB5, CHMP4B, LILRB1, TBXAS1, CCR5, CSF1R, FLVCR2, CYTH1, ARHGEF10L, RHOG, SPI1, LYN, MSC, LCP2, CYP27A1, IFI35, CCL3L3, ICAM1, SUSD6,
DHX58, LAP3, CXCL16, MYO9B, RAB20, PIM3, C2, HELZ2, ARRB2, TOM1, PILRA, LILRB3, AMPD3, HK3, CYBB, STAB1, LACTB, IFIH1, FCGR2B, CYTH4, GPR84, CMKLR1, OAS2, SLC43A2, C5AR1,
CCRL2, UNC93B1, GAA, HLA-A, APOBR, PLAUR, BCL3, TNFAIP2, NCKAP1L, MMP19, NCF2, KMO, ACP2, EMILIN2, ACSL1, TMEM127, LGALS9, IL10RA, TICAM1, NR1H3, SIRPA, LILRB4, TNFRSF1B, CD4, OGFR,
CH507-9B2.1, CD163, RAPGEF1, ADAP2, LGMN, CD14, GBP2, RELB, HLA-DRB1, RNF19B, FUCA1, PLEKHM2, NPL, C1QA, CTSB, PARP10, IL27, IFI30, ADA2, HCK, SRC, FCGRT, CREG1, TNF, SOD2,
ARAP1, TYROBP, CTSZ, MS4A7, PKD2L1, PLEKHO1, RAB7B, SIGLEC1, CYBA, VSIG4, PLA2G7, CCR1, TCIRG1, TLR2, OSCAR, CTSH, SLC7A7, NFKBIE, NINJ1, TNFRSF14, TYMP, IRAK2, SIGLEC9, SPHK1, RNASE1,
GPR132, PFKFB3, MX2, NOD2, IL1RN, FPR3, SLC15A3, RASSF4, TPP1, MAN2B1, FTL, TAP1, CTSL, NFKB2, PIK3R5, STX11, SLAMF7, CD274, MPEG1, NIPAL4, CD86, IL15RA, IRF5, VAV1, EHD1
